Gene list: gonad development variant WBPhenotype:0000691
Species: Caenorhabditis elegans
Database: WormEnrichr library RNAi Phenotypes WormBase 2018
Set type: genes associated with a phenotype

Genes (272):
ceh-6, sas-5, nhr-61, rpc-1, top-1, lex-1, sqv-5, rps-29, rps-8, mlt-2, F54C9.9, T20B12.3, rpac-19, sti-1, B0280.17, stim-1, cul-2, cpar-1, uaf-1, hda-1, mcm-5, let-363, rbd-1, pri-1, gon-1,
deb-1, mec-12, gei-4, ssb-1, tln-1, lgl-1, let-611, pri-2, K09C8.2, ify-1, hcp-6, rho-1, let-49, cmtr-1, snap-1, snu-66, cyl-1, ddx-23, cpsf-1, egl-5, H06I04.3, rsp-1, ifg-1, F54D1.6, ncbp-1,
nhr-25, maph-1.1, F27C1.3, rpc-2, lam-2, rsp-6, mdt-6, cdc-48.1, nra-1, ptpn-22, smc-3, rps-28, cyc-2.1, emb-27, ubc-7, sec-11, nog-1, unc-45, prkl-1, mai-1, gpr-1, T01B7.5, eif-1.A, gpd-3, fos-1,
rsp-8, helq-1, ZK686.2, cyb-3, hnd-1, Y39G10AR.9, rpb-7, Y71F9B.6, cct-1, Y54E10A.10, ben-1, mtr-4, gem-4, npp-9, cup-2, elac-2, him-10, cbp-2, unc-60, baf-1, gbf-1, Y60A3A.21, aex-5, mig-38, cct-5,
F10E9.5, mep-1, ajm-1, stn-1, unc-112, rap-1, rbmx-2, daf-15, tbb-2, nos-2, syf-1, hlh-3, Y65B4BL.6, tpxl-1, gon-2, hmg-4, mog-4, pop-1, him-4, mdf-1, fli-1, ZC434.4, pro-1, klf-3, icp-1,
xrn-2, egl-43, vab-10, rbm-22, smo-1, pold-2, hmg-3, F10E9.4, T24C4.5, mcm-4, tba-4, src-1, lin-29, gsa-1, cbp-3, mac-1, skr-2, cdk-1, Y69H2.17, map-2, mcm-3, hlh-28, ftt-2, fkh-6, Y48G8AL.15,
prg-1, T25G3.3, sna-2, him-14, him-1, zipt-7.1, kbp-3, icd-1, pbrm-1, ggtb-1, dli-1, byn-1, air-2, let-92, xnp-1, zwl-1, tbg-1, nath-10, rpn-7, arl-5, hsp-60, sas-6, bub-1, fath-1, lit-1,
T07C4.3, F55F10.1, hsp-90, mdf-2, C25A1.16, T23D8.3, ten-1, R02F2.7, mcm-6, F20D6.11, Y45F10D.7, tlk-1, utp-14, ruvb-2, bar-1, sox-2, yars-2, acs-1, exos-9, cbp-1, dyci-1, orc-1, hlh-12, rps-21, spl-1,
pxf-1, epi-1, tsr-2, ufd-1, gpr-2, knl-2, W03F8.4, ZK512.2, F19B6.1, spp-1, tba-2, unc-73, gpd-4, cct-3, nola-3, hsf-1, mfap-1, wdr-46, tba-1, nipi-3, aat-4, mig-6, abtm-1, hlh-2, kle-2,
hlh-29, rpn-6.1, sna-3, F34D10.3, let-716, rack-1, chp-1, tbb-1, zfh-2, zen-4, mrpl-10, ZK899.2, gpd-1, plk-1, sys-1, tin-9.2, lin-41, pha-4, C43H6.4, cki-1, evl-18, prp-21, T27A8.3, exos-4.1, gon-4,
ZK1127.4, prp-9, let-526, rpa-1, sor-1, tag-335, dut-1, cyd-1, icd-2, F55F8.3, cdc-48.2, gon-14, F53B6.5, nhr-23, spd-2, hsp-3, cpf-2, hsp-1, F30A10.9, gpd-2, cdc-25.2, cpsf-4
